microRNA set: KIF7
Species: Homo sapiens
Database: miEAA, miRTarBase mature

microRNAs (2):
- hsa-miR-342-5p
- hsa-miR-124-3p
